Disease: bradyopsia 1
Species: Danio rerio
Database: Alliance of Genome Resources disease annotations
Description: A braydopsia that has material basis in homozygous or compound heterozygous mutation in the RGS9 gene on chromosome 17q24.
Identifier: DOID:0070363
Synonyms: PERRS1; prolonged electroretinal response suppression 1; RGS9-RELATED CONDITION; RGS9-RELATED DISORDERS
Parent terms: is a bradyopsia
Evidence codes: IEA electronic annotation

Associated genes (2):
- rgs9a (regulator of G protein signaling 9a): implicated via orthology, IEA based on RGS9 (Hsa)
- rgs9b (regulator of G protein signaling 9b): implicated via orthology, IEA based on RGS9 (Hsa)
